eye cancer cell
Homo sapiens, TISSUES (Jensen lab), knowledge channel; confidence from 1 to 5

A cell of a cancerous growth in any part of the eye.

Identifier: BTO:0000579
Child terms with annotated genes: retinoblastoma cell (80)
Aspect: BrendaTissueOBO

Genes annotated directly: confidence 4, UniProtKB-RC (80):
- EGLN3 (egl-9 family hypoxia inducible factor 3)
- MMD2 (monocyte to macrophage differentiation associated 2)
- GALNT14 (polypeptide N-acetylgalactosaminyltransferase 14)
- CDKN3 (cyclin dependent kinase inhibitor 3)
- PXMP2 (peroxisomal membrane protein 2)
- UNC119 (unc-119 lipid binding chaperone)
- TRAF4 (TNF receptor associated factor 4)
- CARD9 (caspase recruitment domain family member 9)
- FABP12 (fatty acid binding protein 12)
- CDHR1 (cadherin related family member 1)
- PROM1 (prominin 1)
- AIPL1 (AIP like 1 HSP90 co-chaperone)
- PHAX (phosphorylated adaptor for RNA export)
- KHSRP (KH-type splicing regulatory protein)
- KIF4A (kinesin family member 4A)
- CAMKV (CaM kinase like vesicle associated)
- CCDC28B (coiled-coil domain containing 28B)
- CHD6 (chromodomain helicase DNA binding protein 6)
- UBR7 (ubiquitin protein ligase E3 component n-recognin 7)
- TMEM145 (transmembrane protein 145)
- GOLGB1 (golgin B1)
- TPD52L2 (TPD52 like 2)
- GEMIN7 (gem nuclear organelle associated protein 7)
- ANO2 (anoctamin 2)
- PTBP2 (polypyrimidine tract binding protein 2)
- CTPS2 (CTP synthase 2)
- PCLAF (PCNA clamp associated factor)
- YY1AP1 (YY1 associated protein 1)
- HM13 (histocompatibility minor 13)
- POC1A (POC1 centriolar protein A)
- DCD (dermcidin)
- DCLRE1B (DNA cross-link repair 1B)
- GPBP1 (GC-rich promoter binding protein 1)
- SLC4A11 (solute carrier family 4 member 11)
- CCDC25 (coiled-coil domain containing 25)
- UQCC6 (ubiquinol-cytochrome c reductase complex assembly factor 6)
- ATP5F1A (ATP synthase F1 subunit alpha)
- SCG3 (secretogranin III)
- ABCC6 (ATP binding cassette subfamily C member 6)
- STRBP (spermatid perinuclear RNA binding protein)
- RELT (RELT TNF receptor)
- ANGPTL7 (angiopoietin like 7)
- NRL (neural retina leucine zipper)
- CEP83 (centrosomal protein 83)
- NT5DC2 (5'-nucleotidase domain containing 2)
- CEP85 (centrosomal protein 85)
- CELF3 (CUGBP Elav-like family member 3)
- ZNF124 (zinc finger protein 124)
- PRDM2 (PR/SET domain 2)
- UBE2Z (ubiquitin conjugating enzyme E2 Z)
- CDK5RAP1 (CDK5RAP1 mitochondrial tRNA methylthiotransferase)
- AACS (acetoacetyl-CoA synthetase)
- XPO5 (exportin 5)
- SPC24 (SPC24 component of NDC80 kinetochore complex)
- ZNF195 (zinc finger protein 195)
- TRIM24 (tripartite motif containing 24)
- MOAP1 (modulator of apoptosis 1)
- DNAJB11 (DnaJ heat shock protein family (Hsp40) member B11)
- CWF19L1 (CWF19 like cell cycle control factor 1)
- AHCTF1 (AT-hook containing transcription factor 1)
- PPP1R3B (protein phosphatase 1 regulatory subunit 3B)
- DDX1 (DEAD-box helicase 1)
- CAMSAP3 (calmodulin regulated spectrin associated protein family member 3)
- VCPKMT (valosin containing protein lysine methyltransferase)
- RTBDN (retbindin)
- ZNF74 (zinc finger protein 74)
- CUEDC2 (CUE domain containing 2)
- SETX (senataxin)
- EPB41L5 (erythrocyte membrane protein band 4.1 like 5)
- PTPRF (protein tyrosine phosphatase receptor type F)
- GSG1 (germ cell associated 1)
- TBC1D24 (TBC1 domain family member 24)
- METTL2B (methyltransferase 2B, tRNA N3-cytidine)
- RAX (retina and anterior neural fold homeobox)
- AFG1L (AFG1 like ATPase)
- ZCCHC17 (zinc finger CCHC-type containing 17)
- PACC1 (proton activated chloride channel 1)
- TYW5 (tRNA-yW synthesizing protein 5)
- PIGQ (phosphatidylinositol glycan anchor biosynthesis class Q)
- MAK (male germ cell associated kinase)
